Organism: Homo sapiens
Source: Enrichr library PFOCR Pathways 2023
Set type: genes read from a pathway figure of a published paper
Resource: https://pfocr.wikipathways.org/

Genes (13):
- SMAD7 (SMAD family member 7)
- SMAD4 (SMAD family member 4)
- SMAD1 (SMAD family member 1)
- WAS (WASP actin nucleation promoting factor)
- TGFBR1 (transforming growth factor beta receptor 1)
- KLF10 (KLF transcription factor 10)
- TGFBI (transforming growth factor beta induced)
- BMPR2 (bone morphogenetic protein receptor type 2)
- TGFB1 (transforming growth factor beta 1)
- KRAS (KRas proto-oncogene, GTPase)
- SMAD3 (SMAD family member 3)
- SMAD2 (SMAD family member 2)
- ADM (adrenomedullin)

Gene set: PMC6780401 F3
Study: PMC6780401
